GO term: histone H3K36 demethylase activity
Species: Mus musculus
Database: Gene Ontology annotations
Description: Catalysis of the removal of a methyl group from a modified lysine residue at position 36 of the histone H3 protein. This is a dioxygenase reaction that is dependent on Fe(II) and 2-oxoglutarate.
Identifier: GO:0051864
Synonyms: [histone-H3]-lysine-36 demethylase activity; histone demethylase activity (H3-K36 specific); histone H3-K36 demethylase activity; histone H3-lysine-36 demethylase activity; histone H3-methyl-lysine-36 demethylase activity; histone-lysine (H3-K36) demethylase activity
Parent terms: is a 2-oxoglutarate-dependent dioxygenase activity; is a histone H3 demethylase activity
Child terms with annotated genes: histone H3K36me/H3K36me2 demethylase activity (3); histone H3K36me2/H3K36me3 demethylase activity (1)
Aspect: molecular function
Evidence codes: IBA biological aspect of ancestor; IDA direct assay; IEA electronic annotation; IMP mutant phenotype; ISO sequence orthology; ISS sequence or structural similarity

Genes annotated directly (11):
- Kdm2a (lysine (K)-specific demethylase 2A): enables, ISO; IBA
- Kdm2b (lysine (K)-specific demethylase 2B): enables, IDA PMID:21540074; ISS; IBA; IEA; 1 more
- Kdm4a (lysine (K)-specific demethylase 4A): enables, IBA; IEA; ISO
- Kdm4b (lysine (K)-specific demethylase 4B): enables, IDA PMID:16738407; IMP PMID:16738407; ISO
- Kdm4c (lysine (K)-specific demethylase 4C): enables, IBA; IEA; ISO
- Kdm7a (lysine (K)-specific demethylase 7A): enables, ISS; IEA; ISO
- Kdm8 (lysine (K)-specific demethylase 8): enables, ISS; IBA; IEA; ISO
- Phf8 (PHD finger protein 8): enables, ISS; IEA; ISO
- Riox1 (ribosomal oxygenase 1): enables, IDA PMID:19927124; IBA
- Riox2 (ribosomal oxygenase 2): enables, IBA
- Uty (ubiquitously transcribed tetratricopeptide repeat containing, Y-linked): enables, IMP PMID:22192413
